Gene list: Human betaherpesvirus 5 regulatory protein IE2 (gene: UL122)
Species: Homo sapiens
Database: Enrichr library Virus-Host PPI P-HIPSTer 2020
Set type: human proteins that interact, or are predicted to interact, with a virus or viral protein
Resource: http://phipster.org/

Genes (36):
APP, ARF6, ARFRP1, ARL13A, ARL2, ARL6, ARL8A, ATM, BAG3, BRCA1, CDK2, CSNK2A1, CTNNB1, DST, GNAI1, GNAI3, GNAT1, GNAT3, GRB2, GSK3B, H4C1, RAB9A, RAB9B, SFN, SPTAN1,
SRC, SRPRB, STAT1, STAT3, TRIB3, YWHAB, YWHAE, YWHAG, YWHAH, YWHAQ, YWHAZ
